Organism: Homo sapiens
Source: KEA3, The Kinase Library library
Content: substrates predicted from peptide-array kinase motifs

Predicted substrates (720):
SREBF2, CHD8, PI4K2A, ADD1, MYCN, BCL6, ERBB2, SRRM1, NR4A2, DUSP4, ACVR2A, LRP6, NRBP2, KRI1, TAF4, EXOC2, TOMM22, PITPNM2, KIF5B, ARHGEF18, CTBP1, FNTA, FOXO4, AHDC1, FOXC1,
ORAI1, FLNB, HSH2D, KMT2A, CAPRIN2, PPARA, SUPT5H, DTL, LIMCH1, MEF2D, BCL9, RHOT2, PPP1R18, GPKOW, ARHGEF40, XPO6, AMPD3, ZBTB7B, TNIK, PKD2, ISL1, MED15, HCN2, KAT7, AMFR,
INPPL1, HROB, PAK4, SF3B1, BAP1, MARCKSL1, ZNF219, CGAS, BLM, NHSL1, LMNB1, ANAPC1, LEMD2, MYO9B, HOXC9, YBX3, POLR3E, JPT1, PLK4, RHBDF1, JUND, PLSCR3, ZNF768, SLC41A1, SMTN,
ZBTB3, ZFPL1, SPINDOC, SH2B3, ABCA2, PALM3, NPDC1, PELP1, POLR2B, PACSIN3, NR3C2, ATXN2, CHD3, KIF22, LMNB2, DDX51, ADPRS, PLEKHH1, FILIP1, NUMBL, NUP35, TAF6, SETD1A, ARMCX3, KIF15,
SULT4A1, DUSP8, SPECC1L, ARFGEF2, PLEKHA6, MICALL2, AKAP12, NECAB2, MED12, SASH1, SYNM, PIKFYVE, BCL2, TRIM28, KANSL1, RING1, FARP2, FMN2, HYCC2, TASOR2, FHDC1, SRCIN1, PDXDC1, TMEM94, CSNK1D,
FOXL2, ZNF444, BAHCC1, ZNF592, ZKSCAN2, PCLO, AMPH, FBF1, RAB11FIP3, BBC3, GYS1, SYMPK, SRCAP, CENPT, ZNF385A, UBR4, TOM1L2, DCAF10, WRNIP1, MAP1B, SPEN, SSH1, BOD1L1, CAMSAP2, CRK,
MICALL1, TCF19, ANK3, KIAA0930, TPRG1L, SYN1, SACS, TMEM163, CLPB, ZBTB40, PALM, SLCO4A1, ZC3H7A, ZCCHC8, ZNF316, TGIF2, DENND4C, ZZEF1, RRBP1, POLR2A, DBN1, ABCD1, SAC3D1, FBRSL1, PHLDB1,
POLR1F, CEP170, SP110, DAZAP1, SLC4A1AP, AFF4, ZSCAN5A, ARHGEF2, LDB3, PRR36, CRACDL, CDAN1, WIPF1, CHD7, SAMD1, PPFIA3, BSN, PPP4R3A, RALGAPA1, CENPV, FCGRT, MRGBP, SMG8, WNK2, ZC3H4,
BANP, MAP2, MGRN1, FAM120A, TRPS1, SNX19, KCTD18, SOX3, LSR, SPAG9, WIZ, HSF4, MEPCE, IRF2BP1, PKMYT1, NAB1, HPS4, RPA1, KATNIP, ZBTB21, MCOLN1, PRKCE, AFAP1, SLAIN2, SIPA1,
SHC1, COL12A1, ASXL2, GLI3, TRIP10, TET3, MAVS, RCOR3, DENND2B, POLDIP3, CABIN1, HSF1, EPB41L1, LZTS2, MAPT, ATXN2L, RBBP8NL, SLC7A1, NHSL3, ZFHX3, KMT2C, DLG5, FMNL2, ANO8, NACC1,
EIF4G3, WTAP, CYS1, ARID5A, RAI14, CHAMP1, ADGRL2, RAPH1, AKAP11, MED12L, FOXK1, TRMT13, ERF, HUWE1, SUPV3L1, TBX2, SPECC1, PWWP2A, TCF20, EN1, PCNT, MDC1, GPRIN1, NUP62, PALMD,
PRAG1, SNX15, ARHGAP29, PHF21A, TP53BP1, PODXL, KBTBD11, NCF1, SHANK3, BCL11B, RASIP1, RC3H2, SH2D3C, NEFM, AAK1, CDT1, ARID1B, DES, MBD3L2B, ALX4, IFT88, SHROOM2, DDX54, RALGAPB, BTBD7,
SOWAHA, MCPH1, PEX14, ANK2, FLVCR1, NELFA, E2F4, SYDE1, DNMBP, AFTPH, TANC2, GTPBP1, AGAP1, HVCN1, SLMAP, OCLN, SGK1, DNM3, FOXN3, GIGYF1, NCKAP5L, BIN2, RRP12, PRKAG2, TRERF1,
GON4L, USP42, PHF2, TFE3, SNAPIN, MAGEA11, TTC31, PTDSS2, PLEKHM1, INO80B, PRUNE2, REM2, ALMS1, HLX, TSC22D4, DMAC1, FCER2, CDK13, RABGAP1, KIF13B, STIM1, SMARCD2, MAST1, RPS6KB1, ASPSCR1,
MARCKS, ISL2, NARF, CAVIN3, TMEM200A, SYN2, ZMYM3, TRIM24, CDC42BPB, ITCH, GLIS2, TP53, VASN, TNRC18, TBC1D10B, FLNA, PRMT5, IFT140, MTCL1, REV3L, KMT2B, TONSL, MAP7D3, PRR12, CDC42BPG,
BTBD1, MAP3K11, TCF3, ZC3H11A, ZW10, SHKBP1, TACC2, NCAPH2, MIDEAS, CDC25B, SYNPO2L, ARHGAP27, CDKN1C, GLE1, TPX2, TPR, LARP6, TMUB1, GJA1, PHLPP1, SOX15, YLPM1, E2F3, FAAP100, UBR2,
SMARCC1, CHST14, RAI1, ZMYND8, SPEG, SLX4, MED14, MTM1, ZCCHC24, RBMS3, RCC1, ACACA, KCNH2, RGL2, WDR62, SFPQ, CDHR5, ATG2A, IRS2, VPS13D, GATA6, TBC1D1, TRIM16, USP36, PRUNE1,
PPARGC1B, CDC20, TNS1, TAF3, SPHK2, TEAD4, RBM17, ARHGAP25, TNRC6B, RPRD2, DNAJC30, YJU2, POLR3D, RESF1, PRR5-ARHGAP8, PNPLA2, CCDC88B, SENP3, TOP2B, DYNC1LI1, STAU2, PLEKHF1, SQSTM1, MPLKIP, PKN2,
IL2RB, SOX5, TP53BP2, ZNF576, BAZ2A, USP8, CTBP2, TRIM25, GORASP2, ARMCX2, RORA, OFD1, MUS81, RANBP10, RELL1, RPRD1A, PARG, COL1A1, AHRR, MBD3L3, KMT2D, MAZ, TPRN, TNRC6A, ROBO4,
ZNF318, GIT2, PLCG1, AGAP2, MTMR14, CEPT1, SLC2A6, JRK, CDC25C, IRS1, MAP2K4, NUMA1, SCAND1, MYO9A, SASH3, OBSCN, ATF7-NPFF, MBD3L2, HMGCS2, CTNNA2, SRRM2, RUSC2, GNG2, AKIRIN1, AXIN2,
DOT1L, PPRC1, GAS2L1, JUN, UNCX, PRDM16, WDFY4, ARHGEF17, SSH3, PRR3, MLLT6, KLF2, TTN, RREB1, CTU1, PTPRZ1, NHERF2, RTEL1, AKNA, PRICKLE3, PHC1, TMEM79, BABAM1, PML, ZNF692,
PHC2, CAMSAP1, NCOR2, YBX2, PPP1R3F, HABP4, NR2F1, GARRE1, LIMK2, BICD2, BRCA1, PLEKHO2, YAP1, SEC14L1, AHNAK2, EP300, ITPRID2, ATF7, PAXBP1, PNPLA6, SIRT1, MPND, SOCS6, CENPB, PRKCH,
GAP43, ZFPM1, IFT74, FKBP15, COBL, HIP1, PRX, PRCC, VPS13A, NAV1, EML3, SEMA6B, SLC12A7, DAB2, SLC2A4RG, ZNF687, PPP6R1, SCRIB, KLF9, CNOT12, TRIM56, GSK3B, PALLD, PPP1R3G, RIN1,
PDE3B, NAA30, TRIM3, NRCAM, ZSWIM8, PLEKHA5, RNF216, ZNF777, ARHGEF5, HIC1, INAVA, MCM4, PHF10, TRIO, SPANXA2, SMC4, TLCD2, MYO3B, ANKIB1, LCA5, ZBTB17, SETD1B, DPF2, PITPNM3, RBBP8,
ARFGEF1, SH2D2A, LRP5, PRR15, SH3BP5L, MAP2K1, IFI16, PPP1R10, FAM193A, PLEKHG3, SPNS2, JPH2, DMD, SACK1D, USP19, LARP1, HDAC6, BBX, LAMA1, FOXO3, MPRIP, EGLN1, KPNA2, MYLK, ZNF646,
PINX1, CHMP4C, TTBK1, ZNF524, PERM1, MYBBP1A, CCDC97, ARID1A, ABL1, PYCR1, SPANXA1, TNS4, ZBTB7A, ZFAT, SAMD11, ATF7IP, OGFR, MAFG, CUL9, UTP14A, KLHDC7B, ADRB1, DOCK8, SNX2, NCOA1,
POP1, NBEAL2, E2F2, SMTNL2, ZZZ3, JAKMIP1, MBD2, CARMIL2, CEP170B, TRIM29, DTX1, ARHGAP22, ENTR1, MPP2, FARP1, ARHGAP8, LRP2, CBL, ARHGAP45, SCAF1, TLE4, PUF60, AKAP13, NR4A1, KLC2,
CASKIN2, DYRK2, RGS6, BLTP1, SAMHD1, KIAA0586, SEPTIN9, RGL3, MAPKAPK2, NAT10, FHOD1, TFPT, PALM2AKAP2, ZNF513, MRTFA, ARHGAP5, ALPK3, RNF223, MAP3K1, GIGYF2, SORBS3, OSBPL5, STBD1, RC3H1, NUP133,
ABLIM2, AJUBA, SAMD14, TENT4A, DEAF1, NACA, KDM6B, TRIM47, TRAK2, MAP1A, ANKRD12, SHROOM3, ZNF764, REPIN1, GAK, ZNF142, DMXL1, TPPP, CDC42EP4, PDE8A

Kinase: JNK3 (mitogen-activated protein kinase 10)
